Gene list: acidic amino acid transport
Species: Homo sapiens
Database: Harmonizome dataset GO Biological Process Annotations 2023
Description: The directed movement of acidic amino acids, amino acids with a pH below 7, into, out of or within a cell, or between cells, by means of some agent such as a transporter or pore. (Gene Ontology, GO_0015800)
Link: http://amigo.geneontology.org/amigo/term/GO_0015800
Set type: biological process
Association: gene-biological process associations from curated gene annotations
Measurement: association by literature curation

Genes (11):
- SLC17A6 (solute carrier family 17 member 6)
- GJA1 (gap junction protein alpha 1)
- SLC32A1 (solute carrier family 32 member 1)
- SLC6A13 (solute carrier family 6 member 13)
- SLC1A1 (solute carrier family 1 member 1)
- SLC1A3 (solute carrier family 1 member 3)
- SLC6A1 (solute carrier family 6 member 1)
- SLC17A8 (solute carrier family 17 member 8)
- SLC6A6 (solute carrier family 6 member 6)
- GIPC1 (GIPC PDZ domain containing family member 1)
- NHERF1 (NHERF family PDZ scaffold protein 1)
